Set: Kidney-L3-Cortical Collecting Duct Intercalated Type A
Species: Homo sapiens
Database: Enrichr library Azimuth 2023
Set type: marker genes of a cell type
Resource: https://azimuth.hubmapconsortium.org/

Genes (9):
ABCC4 ATP6V0D2 ATP6V1C2 CLNK KIT PACRG PDE1C RHCG TMEM101
